Organism: Homo sapiens
Source: Harmonizome dataset CCLE Cell Line Gene CNV Profiles
Set type: cell line
Association: gene-cell line associations by copy number variation of gene across cell lines
Measurement: copy number variation by microarray

High copy number (667):
FARS2, FPR2, ZNF836, FPR3, ZNF577, ZNF613, ZNF614, ZNF616, ZNF841, ZNF350, METTL21A, CREB1, SIGLEC5, ZNF432, OPHN1, ZNF649, ZNF615, HSPA4, ZCCHC10, MIR2355, KLF7, SNORD12, ZFAS1, SNORD12C, SNORD12B,
DDX27, ZNFX1, STAU1, TRERNA1, SPATA2, RNF114, SLC9A8, PTGIS, CSE1L, PEDS1-UBE2V1, UBE2V1, PEDS1, B4GALT5, KCNB1, ADNP, DPM1, KCNG1, MOCS3, LINC00494, CEBPB, MIR645, PREX1, RIPOR3, BCAS4, PARD6B,
BAHCC1, SNAI1, TSHZ2, NCOA3, PRSS16, H2AC12, H2BC11, LOC100270746, H4C9, H2BC12, H2AC11, MIR3143, LINC00240, NFATC2, MIR3194, ARFGEF2, ABT1, HMGN4, LINC01530, ADAM3A, ATP9A, SALL4, ZNF322, LINC01270, SULF2,
HLA-DRA, BTNL2, HCG23, MAPRE1, ZFP64, PTPN1, GUSBP2, BTN2A1, BTN2A3P, BTN3A2, BTN2A2, BTN3A1, BTN1A1, LOC285819, HCG11, BPIFA2, BPIFB2, BPIFB6, BPIFB3, ZNF175, BPIFB4, SCAND3, GPX5, ZSCAN23, GPX6,
ZNF204P, ZNF391, VN1R10P, POM121L2, H2BC3, H3C3, H1-1, H3C1, H4C1, TRIM38, H4C2, H2AC6, H2BC4, H3C2, H4C3, H1-6, H1-2, H2AC4, HFE, TSBP1, H1-3, H2AC8, H2BC8, H2BC5, H3C6,
H1-4, H3C7, H2BC9, H4C6, H4C7, H4C8, H2BC10, H3C8, H2AC7, H2BC7, H3C4, H4C5, H2BC6, H4C4, DNMT3B, MUC21, MUCL3, BTN3A3, BPIFA3, BPIFA1, BPIFA4P, MUC22, ZSCAN12, BPIFB1, MIR4639,
MYLIP, PGBD1, ZSCAN9, NKAPL, ZSCAN26, TOB2P1, ZKSCAN4, C6orf62, GMNN, ZNF184, SLC17A2, SLC17A1, SLC17A4, H2AC1, H2BC1, SLC17A3, H2AC2P, SCGN, FKBPL, PPT2-EGFL8, LOC100507547, PPT2, PRRT1, NOTCH4, EGFL8,
GPSM3, PBX2, AGPAT1, RNF5, AGER, KAAG1, MRS2, SFTA2, GTF2H4, MIR4640, VARS2, DDR1, COMMD7, OR2J3, OR2B3, LOC100129636, ZNF311, OR2W1, LOC401242, TRIM27, MAS1L, OR2H1, OR10C1, OR12D3, OR11A1,
OR12D2, SIGLEC14, LOC149950, C20orf203, OR5V1, OR14J1, HCG9, NRSN1, SUN5, H4C12, H2AC15, H2BC15, H4C11, H2BC14, H2BC13, H3C10, LOC100131289, H2AC13, H2AC14, TDP2, CCHCR1, PSORS1C3, TCF19, POU5F1, HCG27,
PSORS1C1, PSORS1C2, C6orf15, CDSN, GMPR, NELFE, SKIC2, MIR1236, LSM2, HSPA1L, C4B, C4B_2, DXO, C4A, WHR1, CYP21A2, CYP21A1P, TNXA, HSPA1A, EHMT2, C2, ZBTB12, SLC44A4, CFB, NEU1,
SNORD52, SNORD48, SNHG32, HSPA1B, VARS1, VWA7, SAPCD1, ZSCAN31, ZKSCAN3, STMND1, TSPYL3, PLAGL2, POFUT1, ZNF165, ZSCAN12P1, ZKSCAN8, ZSCAN16, RIPOR2, CDK5RAP1, SNTA1, F13A1, NRN1, ZNF341, KIF3B, NECAB3,
ACTL10, C20orf144, E2F1, CBFA2T2, HLA-C, HLA-A, GPLD1, LTA, ALDH5A1, KIAA0319, NCR3, TNF, LTB, LST1, HLA-L, TRIM26, TRIM40, TRIM15, TRIM10, TRIM31, HCG4, LOC554223, OR2H2, LINC01015, SNORD32B,
HLA-G, HLA-F-AS1, IFITM4P, UBD, ZFP57, HLA-F, GABBR1, MOG, POLR1HASP, HLA-J, RNF39, POLR1H, PPP1R11, HLA-B, MIR4755, MIR99B, MIRLET7E, MIR125A, EIF2S2, SPACA6, ATXN1, OR2J2, HCP5, MICA, H2AC16,
H3C11, H1-5, H4C13, OR2B6, ACOT13, HCG22, RBM24, MSH5-SAPCD1, MSH5, DDAH2, MPIG6B, CLIC1, RALY, SSR1, SNRNP48, DSP, CHMP4B, PRRC2A, SNORA38, AIF1, BAG6, APOM, ASXL1, NOL4L, HULC,
SLC35B3, LOC100506207, CD24, HDGFL1, TUBB, NRM, PPP1R18, MDC1, DTNBP1, HCG18, HCG17, HCK, TM9SF4, CCM2L, MCCD1, SNORD117, NFKBIL1, DDX39B, ATP6V1G2-DDX39B, ATP6V1G2, SNORD84, KDM1B, MIR548A1, PRL, MICB,
HCG26, NBAT1, CARMIL1, HAS1, FPR1, H3C12, H2AC17, OR2B2, H2BC17, HCG4B, CAP2, LY6G6C, LY6G6F, LY6G6E, ABHD16A, LY6G6D, GPANK1, LY6G5C, MIR4646, C6orf47, LY6G5B, CSNK2B, BMP6, TXNDC5, ATF6B,
SCARNA27, EEF1E1, EEF1E1-BLOC1S5, BLOC1S5, PIP5K1P1, BLOC1S5-TXNDC5, RNF144B, ID4, MBOAT1, CMAHP, IER3, FLOT1, LOC100130357, TBC1D7, TPMT, NHLRC1, ERVV-1, TRIM39-RPP21, TRIM39, RPP21, GFOD1, XKR7, DEK, PXMP4, SOX4,
FAM8A1, TMEM14B, TMEM14C, MAK, LY86-AS1, PDRG1, RREB1, GCM2, SYCP2L, HLA-E, PRR3, MRPS18B, PPP1R10, ATAT1, MIR877, ABCF1, GNL1, C6orf136, DHX16, MCUR1, CD83, RANBP9, NOL7, RNF182, ERVV-2,
TFAP2A-AS1, TFAP2A, MIR5689, LINC00518, LY86, NUP153, C6orf52, GCNT2, MAP1LC3A, MIR644A, DYNLRB1, HIVEP1, TTLL9, EDN1, RIOK1, HMGB3P1, TP53INP2, DUSP15, FOXS1, MYLK2, PHACTR1, SIRT5, MUC4, ELOVL2-AS1, ELOVL2,
NCOA6, TPX2, PAK1IP1, CASC15, SMIM13, ERVFRD-1, TMEM170B, PIGU, E2F3, ASIP, COX4I2, BCL2L1, ADTRP, NEDD9, CDKAL1, GGT7, ITCH, AHCY, MIR4645, KIF13A, MIR3691, PPP1R3G, FOXQ1, LYRM4, RPP40,
GMDS-DT, FOXF2, SERPINB1, LINC01600, LINC01012, ECI2, CAGE1, PRP4K, FAM217A, FAM50B, TEX56P, JARID2, WRNIP1, SERPINB9P1, CDYL, TUBB2B, TUBB2A, LOC100507194, BPHL, SERPINB6, LINC01011, FOXC1, SERPINB9, RIPK1, HTATSF1P2,
NQO2, TNNT3, MYLK4, PSMG4, PXDC1, EEF1DP3, BET1L, CIMAP1A, MRPL23, KCNQ1DN, KCNQ1OT1, H19, MRPL23-AS1, MIR675, TNNI2, SYT8, CTSD, IFITM10, LOC285768, KCNQ1, HUS1B, IRF4, TSSC4, CD81, TRPM5,
MIR4298, CDKN1C, FAM99A, LSP1, GMDS, NLRP6, PGGHG, IFITM5, DUSP8, KRTAP5-AS1, KRTAP5-2, KRTAP5-1, KRTAP5-4, RIC8A, SNORA54, PHLDA2, NAP1L4, CARS1, MRGPRG-AS1, MRGPRG, MRGPRE, ASCL2, C11orf21, TSPAN32, OSBPL5,
PKP3, SIGIRR, TNXB, ANO9, SLC67A1-AS, SLC67A1, IFITM2, FAM99B, OR52I1, OR52I2, TRIM68, KRTAP5-6, KRTAP5-5, IFITM1, IFITM3, SCT, CDHR5, DRD4, SLC22A23, PTDSS2, OR51G2, OR51G1, B4GALNT4, SIRT3, KRTAP5-3,
OR52R1, OR51F2, OR51F1, BRSK2, OR51T1, OR7E12P, ZNF195, OR51S1, OR51A7, OR52K1, OR52K2, ART5, PSMD13, RNH1, TRIM21, TOLLIP-DT, MUC2, TOLLIP, MUC5B, DUSP22, TSPAN4, CEND1, RPLP2, SLC25A22, CD151,
PIDD1, CRACR2B, PNPLA2, SNORA52, POLR2L, LMNTD2, RASSF7, LRRC56, HRAS, MIR210, MIR210HG, MUC6, CHID1, AP2A2, IRF7, TMEM80, EPS8L2, LOC171391, GATD1, DEAF1, CHRNA10, OR51E2, ZNF141, ART1, ZNF876P,
OR51D1, C11orf40, OR51E1, PHRF1, LOC143666, TALDO1, NUP98, OR52M1, ZNF732, CDYL2, TRPC2, TMPRSS2, OR52B4, PGAP2, RHOG, MIR4686, TSSC2

Low copy number (633):
DAW1 NF2 TMEM156 ABCA11P ZNF721 RPL23AP7 MPDZ DERL1 GABRG3 LINC01310 BTBD9 CD2AP TUSC3 GUCY1A2 TAOK3 MTSS1 DGKB SPATA45 RSU1 TTLL5 NKAIN2 SGK1 GSTTP2 DOCK3 TMEM51
PCMTD2 SMIM17 ZNF470 ZNF71 GALP SNORD92 SNORD53 WDR43 ZNF835 ZFP28 RAB11FIP5 ZSCAN5B ZNF787 ZNF444 ZSCAN5A CLIP4 PCARE TRMT61B SPDYA ZNF582-DT ZNF583 LOC1720 ZNF667-AS1 ZNF471 ZNF542P
CCT4 FAM161A LBX2-AS1 TLX2 PCGF1 LBX2 CCDC142 MRPL53 DOK1 MOGS AUP1 DQX1 WBP1 MTHFD2 HTRA2 LOXL3 TTC31 INO80B INO80B-WBP1 DGUOK TET3 MOB1A BOLA3-DT MIR5192 SPR
SFXN5 EMX1 CCT7 SMYD5 NOTO PRADC1 FBXO41 STAMBP ACTG2 TPRKB DUSP11 C2orf78 NAT8B SNRNP27 SNRPG NFU1 LOC100133920 NRXN1 MIR4268 MPHOSPH10 PAIP2B FIGLA CLEC4F LOC100505716 PPP1CB
TMEM17 PEG3 ZIM2 PEG3-AS1 MIMT1 SLC4A3 STK11IP TGFA TMSB10 TMEM198 MIR3132 CHPF TTLL4 MIR3131 SLC23A3 STK36 ASIC4 RNF25 PRKAG3 CYP27A1 CNOT9 WNT6 WNT10A VIL1 SLC11A1
MIR26B DNPEP CTDSP1 ANKRD53 OR7E91P VAX2 TEX261 GMPPA PLCD4 RETREG2 BCS1L CDK5R2 DES ABCB6 CFAP65 LINC00608 IHH SPEG MIR375 FEV ZFAND2B CRYBA2 ZNF142 LOC100129175 USP37
GLB1L DNAJB2 TUBA4A ANKZF1 STK16 TUBA4B RESP18 ATG9A PTPRN MIR153-1 CD207 TIMCC OBSL1 INHA ZNF667 REG3A REG1CP DCTN1-AS1 DCTN1 WDR54 C2orf81 RTKN MIR4264 GKN2 BMP10
SNORA70B AHSA2P MIR5000 SLC4A5 HK2 SEMA4F M1AP BOLA3 B3GNT2 CYP26B1 ZNF638 EGR4 PCBP1-AS1 PCBP1 NAT8 LINC01816 C2orf42 ALMS1 GCFC2 MXD1 ASPRV1 CFAP36 MIR3126 PCYOX1 TIA1
GMCL1 RAB1A SLC1A4 LGALSL MIR4434 LOC339807 NAGK CXCR1 NHEJ1 CATIP TMBIM1 FUNDC2P2 ATP6V1B1 CXCR2 XPO1 MIR3682 LOC100132215 OTX1 PPP4R3B ANTXR1 LOC339803 DEMA1 SANBR PEX13 GFPT1
SNORA36C FBXO48 LOC400958 CEP68 PLB1 MIR217 MIR216A MIR216B FOSL2 LOC644838 ETAA1 C1D SNX17 EIF2B4 GTF3C2-AS1 IFT172 GTF3C2 UCN NRBP1 ZNF513 PPM1G SLC30A3 FTH1P3 GCKR KRTCAP3
DNAJC5G TRIM54 FNDC4 MPV17 EMILIN1 KHK ABHD1 TCF23 SLC5A6 PRR30 PREB CGREF1 OST4 EVA1A SPATA31H1 ATRAID CD8A MEIS1-AS3 SERTAD2 CIMIP2C CIB4 AURKC ZNF805 ZNF460 TRABD2A
GPBAR1 AAMP PNKD CNPPD1 VN1R1 ZNF749 ZNF17 SUCLG1 LOC90784 CXCR2P1 RUFY4 LOC391322 GSTT1 PNPT1 YPEL5 FABP1 SMYD1 MIR4780 MDH1 FARSB GPR75 LRRTM1 DBIL5P2 PELI1 PRORSD1P
REL PAPOLG REL-DT LOC200726 PUS10 ADAM23 AAK1 PLEK ANXA4 APLF THNSL2 ANAPC1P1 PNO1 CNRIP1 CENPA MRPL33 CCDC121 GPN1 TMEM214 MAPRE3 AGBL5 SUPT7L SLC4A1AP MIR4778 AFTPH
ZIM3 DUXA ZNF264 BABAM2-AS1 ARPC2 ZNF548 ZNF547 TRAPPC2B ZNF304 ZNF543 ZNF772 CHMP3 KDM3A MIR4754 A1BG-AS1 A1BG ZNF497 ZNF837 GGCX MAT2A LOC100630918 ZNF582 KRCC1 ACTR2 DYSF
REG1B GRM7 UGP2 GKN1 CCDC140 RPL23AP32 MOGAT1 ERLEC1 USP34 ASB3 ZNF324B IGFBP5 RPL37A RPS27A EEF1B2 SNORA41 SNORD51 BCL11A MIR4432 KCNE4 CCDC88A MIR3130-1 MIR3130-2 ZNF446 SLC27A5
ZNF416 ZIK1 ZNF134 ZNF530 ZNF586 ZNF776 FKBP1AP1 ZNF550 ZNF549 CLHC1 EFEMP1 KCMF1 ZNF256 DNAAF10 PPP3R1 SLC35F6 KCNK3 SELENOI USP29 TSLIG3A RBKS ZSCAN22 DNAH6 MIR558 MIR4779
TGOLN2 RPS5 LOC284950 POLR1A CAPG VAMP8 VAMP5 SH2D6 C2orf68 RNF181 TMEM150A ATOH8 USP39 SFTPB GNLY TNS1 LOC646862 ZNF584 HADHB RNF103 RHD REG3G COMMD1 CHAC2 ARHGAP25
GPR75-ASB3 EHBP1 POLE4 IGFBP2 MRPL35 EXOC6B PSME4 CEBPZOS SULT6B1 CEBPZ SNORD94 PTCD3 MTIF2 ZNF8 NDUFS1 ALMS1P1 GCSHP3 CMKLR2 MDH1B FASTKD2 ZNF324 ZNF211 ZNF773 ZSCAN4 ZNF671
CD8B LCLAT1 TOGARAM2 TNP1 DPYSL5 MEIS1 GAREM2 HADHA RPS6KA2 MYADML MIR4263 ST3GAL5 ELMOD3 LOC375196 QPCT LOC100288911 ADGRF3 FEZ2 TMEM178A NRP2 PAX3 SGPP2 EPHA4 ZNF274 ACSL3
CYP1B1 PECR TMEM169 MCEE PRKD3 GPATCH11 IMMT ZNF544 EIF2AK2 LINC00309 INO80D ZDBF2 VPS54 ZNF154 ZNF551 ZNF587 ZNF552 C19orf18 LOC100128398 ZSCAN1 MIR4765 LOC100271832 ZNF512 SCG2 CPO
DRC1 OTOF FANCL EHD3 DPY30 NLRC4 YIPF4 SLC30A6 SPAST RETSAT HNRNPLL THUMPD2 CDKL4 ZNF419 LINC01963 XRCC5 CENPO PTRHD1 LOC728819 NDUFAF7 ZBTB45 ZNF587B COX7A2L ZNF418 SERPINE2
MRPL44 LBH ZNF606 AP1S3 H3P6 DHX57 MORN2 GEMIN6 SRSF7 VIT HAAO OXER1 MTA3 ITSN2 DYNC2LI1 SMARCAL1 SRD5A2 STRN PFN4 FKBP1B TP53I3 SF3B6 CCL20 SLC3A1 CCDC85A
RTN4 ZNF814 ZNF417 PPM1B KCNG3 LOC388942 LINC02898 PKDCC WDFY1 ZNF135 RAB10 KIF3C VRK2 LHCGR STON1 FOXN2 ARHGEF33 MIR5702 SIX3 LINC01121 SIX2 PROKR1 FAM228A CDC42EP3 ABCG5
ZNF329 MIR1301 PPP1R21 ZSCAN18 HEATR5B WDCP MFSD2B PREPL MATN3 FAM124B CUL3 ZFP36L2 LINC01126 TCF7L1 LOC646736 ATL2 DIRC3 SLC19A3 LRPPRC SNAR-H DTNB POMC DNAJC27 LINC00954 TTC32
FAM228B NCOA1 LAPTM4A MIR548AD RHOB TMEM247 CALM2 LINC01118 CRIPT RHOQ ATP6V1E2 PIGF MCFD2 MIR4439 CAPN14 IRS1 ASXL2 LOC285074 SOS1 SPRED2 WDPCP LOC728730 MFF MIR5703 SLC19A4P
ABCG8 TM4SF20 PLEKHH2 ADCY3 RDH14 ADD2 LOC151484 GPR55

Set: J82
